Organism: Danio rerio
Source: FishEnrichr library GO Biological Process 2018
Set type: genes annotated to a Gene Ontology biological process

Genes (10):
ocrl inpp5ka inpp5jb impa1 synj1 inpp5kb inpp5l si:ch211-160o17 inpp5b impa2

Set: phosphorylated carbohydrate dephosphorylation (GO:0046838)
